# positive regulation of protein targeting to membrane

Organism: Xenopus laevis
Source: Gene Ontology annotations
Aspect: biological process
Evidence codes: IEA electronic annotation; ISS sequence or structural similarity

Any process that increases the frequency, rate or extent of the process of directing proteins towards a membrane, usually using signals contained within the protein.

Genes annotated directly (5):
- akt2.L (v-akt murine thymoma viral oncogene homolog 2 L homeolog): acts upstream of or within, ISS
- akt2.S (v-akt murine thymoma viral oncogene homolog 2 S homeolog): acts upstream of or within, ISS
- mff.L (mitochondrial fission factor L homeolog): acts upstream of or within, IEA
- mff.S (mitochondrial fission factor S homeolog): acts upstream of or within, IEA
- mief2.S (mitochondrial elongation factor 2 S homeolog): acts upstream of or within, ISS

Identifier: GO:0090314
Parent terms: is a positive regulation of cellular process; is a regulation of protein targeting to membrane; is a positive regulation of establishment of protein localization
Regulates: positively regulates protein targeting to membrane
